GO term: glycolate biosynthetic process
Species: Homo sapiens
Database: Gene Ontology annotations
Description: The chemical reactions and pathways resulting in the formation of glycolate, the anion of hydroxyethanoic acid (glycolic acid).
Identifier: GO:0046295
Synonyms: glycolate anabolism; glycolate biosynthesis; glycolate formation; glycolate synthesis
Parent terms: is a glycolate metabolic process; is a primary alcohol biosynthetic process; is a monocarboxylic acid biosynthetic process
Aspect: biological process
Evidence codes: IBA biological aspect of ancestor; IDA direct assay; IEA electronic annotation

Genes annotated directly (1):
- PARK7 (Parkinsonism associated deglycase): involved in, IDA PMID:22523093; IBA; IEA
